Organism: Homo sapiens
Source: DisGeNET, all sources
Class: Neoplastic Process

Score 0.1 to 0.3 (1):
- FH (fumarate hydratase)

Score below 0.1, mostly text-mined (20):
COL4A6, COL4A5, ALK, MET, TP53, BHD, FLVCR2, CD6, CDK4, DES, HOXA13, MDM2, PGR, RGS7, ELOC, VHL, HMGA2, BAP1, MED12, OPN3

Disease: Leiomyomatosis
UMLS: C0206654
